EPYC (Homo sapiens): relations recorded in curated interaction databases

EPYC interacts with CRK (IntAct/BioGRID) [PMID 25814554]; PLCG2 (IntAct/BioGRID) [PMID 25814554].